# lung epithelial cell differentiation (GO:0060487)

Organism: Homo sapiens
Source: miEAA, GO Annotations indirect mature

microRNAs (29):
- hsa-miR-6809-3p
- hsa-miR-766-5p
- hsa-miR-3606-3p
- hsa-miR-7110-3p
- hsa-miR-4463
- hsa-miR-6081
- hsa-miR-513a-3p
- hsa-miR-4659b-3p
- hsa-miR-4659a-3p
- hsa-miR-4768-5p
- hsa-miR-6875-3p
- hsa-miR-4779
- hsa-miR-6873-3p
- hsa-miR-6833-3p
- hsa-let-7i-5p
- hsa-miR-4778-3p
- hsa-miR-7847-3p
- hsa-miR-627-3p
- hsa-miR-130b-5p
- hsa-miR-4753-3p
- hsa-miR-7154-3p
- hsa-miR-6894-5p
- hsa-miR-765
- hsa-miR-759
- hsa-miR-6817-3p
- hsa-miR-4494
- hsa-miR-942-5p
- hsa-miR-26b-5p
- hsa-miR-513c-3p
